Disease: sciatic neuropathy
Species: Homo sapiens
Database: Alliance of Genome Resources disease annotations
Description: Disease or damage involving the SCIATIC NERVE, which divides into the PERONEAL NERVE and TIBIAL NERVE (see also PERONEAL NEUROPATHIES and TIBIAL NEUROPATHY). Clinical manifestations may include SCIATICA or pain localized to the hip, PARESIS or PARALYSIS of posterior thigh muscles and muscles innervated by the peroneal and tibial nerves, and sensory loss involving the lateral and posterior thigh, posterior and lateral leg, and sole of the foot. The sciatic nerve may be affected by trauma; ISCHEMIA; COLLAGEN DISEASES; and other conditions. (From Adams et al., Principles of Neurology, 6th ed, p1363)
Identifier: DOID:11446
Synonyms: Sciatic Nerve Disease; sciatic nerve diseases; Sciatic Nerve Injuries; Sciatic Nerve Injury; Sciatic Nerve Neuralgia-Neuritis; Sciatic Nerve Palsies
Parent terms: is a lesion of sciatic nerve
Evidence codes: IAGP association of genotype and phenotype; IDA direct assay; IEA electronic annotation; IEP expression pattern

Associated genes (131):
- CASP7 (caspase 7): marker via orthology, IEA based on Casp7 (Rno)
- CNR2 (cannabinoid receptor 2): implicated via orthology, IEA based on Cnr2 (Rno)
- APOE (apolipoprotein E): marker via orthology, IEA based on Apoe (Rno)
- TRPV1 (transient receptor potential cation channel subfamily V member 1): implicated via orthology, IEA based on Trpv1 (Rno)
- GFRA3 (GDNF family receptor alpha 3): marker via orthology, IEA based on Gfra3 (Rno)
- REG3A (regenerating family member 3 alpha): marker via orthology, IEA based on Reg3b (Rno)
- GPX3 (glutathione peroxidase 3): marker via orthology, IEA based on Gpx3 (Rno)
- KCNJ8 (potassium inwardly rectifying channel subfamily J member 8): marker via orthology, IEA based on Kcnj8 (Rno)
- TNFRSF1A (TNF receptor superfamily member 1A): marker via orthology, IEA based on Tnfrsf1a (Rno)
- RANBP1 (RAN binding protein 1): marker via orthology, IEA based on Ranbp1 (Rno)
- CACNA1H (calcium voltage-gated channel subunit alpha1 H): marker via orthology, IEA based on Cacna1h (Rno)
- CASP3 (caspase 3): marker via orthology, IEA based on Casp3 (Rno)
- TNF (tumor necrosis factor): marker via orthology, IEA based on Tnf (Rno)
- SNW1 (SNW domain containing 1): implicated via orthology, IEA based on Snw1 (Rno)
- BDKRB1 (bradykinin receptor B1): implicated via orthology, IEA based on Bdkrb1 (Rno)
- KARS1 (lysyl-tRNA synthetase 1): marker via orthology, IEA based on Kars1 (Rno)
- OPRM1 (opioid receptor mu 1): marker via orthology, IEA based on Oprm1 (Rno)
- MPZ (myelin protein zero): marker via orthology, IEA based on Mpz (Rno)
- CASP12 (caspase 12 (gene/pseudogene)): implicated via orthology, IEA based on Casp12 (Rno)
- AGT (angiotensinogen): implicated via orthology, IEA based on Agt (Rno)
- CAV1 (caveolin 1): marker via orthology, IEA based on Cav1 (Rno)
- REG3G (regenerating family member 3 gamma): marker via orthology, IEA based on Reg3b (Rno)
- FAS (Fas cell surface death receptor): marker via orthology, IEA based on Fas (Rno)
- AMIGO3 (adhesion molecule with Ig like domain 3): marker via orthology, IEA based on Amigo3 (Rno)
- ICAM1 (intercellular adhesion molecule 1): marker via orthology, IEA based on Icam1 (Rno)
- MTOR (mechanistic target of rapamycin kinase): implicated via orthology, IEA based on Mtor (Rno)
- SIGMAR1 (sigma receptor chaperone 1): marker via orthology, IEA based on Sigmar1 (Rno)
- KCNC4 (potassium voltage-gated channel subfamily C member 4): marker via orthology, IEA based on Kcnc4 (Rno)
- ABCC8 (ATP binding cassette subfamily C member 8): marker via orthology, IEA based on Abcc8 (Rno)
- HSD3B1 (hydroxy-delta-5-steroid dehydrogenase, 3 beta- and steroid delta-isomerase 1): marker via orthology, IEA based on Hsd3b1 (Rno)
- MIR222 (microRNA 222): marker via orthology, IEA based on Mir222 (Rno)
- MAP2 (microtubule associated protein 2): marker via orthology, IEA based on Map2 (Rno)
- CRH (corticotropin releasing hormone): marker via orthology, IEA based on Crh (Rno)
- CREB1 (cAMP responsive element binding protein 1): marker via orthology, IEA based on Creb1 (Rno)
- MAG (myelin associated glycoprotein): implicated via orthology, IEA based on Mag (Rno)
- HRH3 (histamine receptor H3): implicated via orthology, IEA based on Hrh3 (Rno)
- IL10 (interleukin 10): implicated via orthology, IEA based on Il10 (Rno)
- SLC17A8 (solute carrier family 17 member 8): marker via orthology, IEA based on Slc17a8 (Rno)
- IL1B (interleukin 1 beta): marker via orthology, IEA based on Il1b (Rno)
- GC (GC vitamin D binding protein): marker, IEP PMID:15509515
- HMGB1 (high mobility group box 1): implicated via orthology, IEA based on Hmgb1 (Rno)
- CDKN1B (cyclin dependent kinase inhibitor 1B): marker via orthology, IEA based on Cdkn1b (Rno)
- PDGFRB (platelet derived growth factor receptor beta): marker via orthology, IEA based on Pdgfrb (Rno)
- SERPINE1 (serpin family E member 1): implicated via orthology, IEA based on Serpine1 (Rno)
- HGF (hepatocyte growth factor): implicated, IDA PMID:18941443
- MC4R (melanocortin 4 receptor): marker via orthology, IEA based on Mc4r (Rno)
- CX3CR1 (C-X3-C motif chemokine receptor 1): marker via orthology, IEA based on Cx3cr1 (Rno)
- GRIN1 (glutamate ionotropic receptor NMDA type subunit 1): marker via orthology, IEA based on Grin1 (Rno)
- PTAFR (platelet activating factor receptor): marker via orthology, IEA based on Ptafr (Rno)
- PTN (pleiotrophin): marker via orthology, IEA based on Ptn (Rno)
- OPRL1 (opioid related nociceptin receptor 1): marker via orthology, IEA based on Oprl1 (Rno)
- JAM3 (junctional adhesion molecule 3): marker via orthology, IEA based on Jam3 (Rno)
- CAT (catalase): marker via orthology, IEA based on Cat (Rno)
- SOD1 (superoxide dismutase 1): implicated via orthology, IEA based on Sod1 (Rno) | implicated, IAGP PMID:21489258
- NOS1AP (nitric oxide synthase 1 adaptor protein): marker via orthology, IEA based on Nos1ap (Rno)
- CACNA1D (calcium voltage-gated channel subunit alpha1 D): marker via orthology, IEA based on Cacna1d (Rno)
- NRG1 (neuregulin 1): implicated via orthology, IEA based on Nrg1 (Rno)
- CCL5 (C-C motif chemokine ligand 5): marker via orthology, IEA based on Ccl5 (Rno)
- NEFL (neurofilament light chain): marker via orthology, IEA based on Nefl (Rno)
- TLR4 (toll like receptor 4): implicated via orthology, IEA based on Tlr4 (Rno)
- PLAU (plasminogen activator, urokinase): marker via orthology, IEA based on Plau (Rno)
- CYP17A1 (cytochrome P450 family 17 subfamily A member 1): marker via orthology, IEA based on Cyp17a1 (Rno)
- SERPINF1 (serpin family F member 1): implicated, IDA PMID:10441236
- NFKBIA (NFKB inhibitor alpha): implicated via orthology, IEA based on Nfkbia (Rno)
- MIR221 (microRNA 221): marker via orthology, IEA based on Mir221 (Rno)
- NEFH (neurofilament heavy chain): marker via orthology, IEA based on Nefh (Rno)
- NLGN2 (neuroligin 2): marker via orthology, IEA based on Nlgn2 (Rno)
- NMNAT1 (nicotinamide nucleotide adenylyltransferase 1): marker via orthology, IEA based on Nmnat1 (Rno)
- PCNA (proliferating cell nuclear antigen): marker via orthology, IEA based on Pcna (Rno)
- CRCP (CGRP receptor component): marker via orthology, IEA based on Crcp (Rno)
- CCL2 (C-C motif chemokine ligand 2): marker via orthology, IEA based on Ccl2 (Rno)
- NF1 (neurofibromin 1): marker via orthology, IEA based on Nf1 (Rno)
- TNFRSF1B (TNF receptor superfamily member 1B): marker via orthology, IEA based on Tnfrsf1b (Rno)
- IL6R (interleukin 6 receptor): marker via orthology, IEA based on Il6r (Rno)
- CAPN1 (calpain 1): marker via orthology, IEA based on Capn1 (Rno)
- CACNA1I (calcium voltage-gated channel subunit alpha1 I): marker via orthology, IEA based on Cacna1i (Rno)
- QARS1 (glutaminyl-tRNA synthetase 1): marker via orthology, IEA based on Qars1 (Rno)
- GCH1 (GTP cyclohydrolase 1): marker via orthology, IEA based on Gch1 (Rno)
- C3 (complement C3): marker via orthology, IEA based on C3 (Rno)
- GSK3B (glycogen synthase kinase 3 beta): implicated via orthology, IEA based on Gsk3b (Rno)
- FGFR1 (fibroblast growth factor receptor 1): marker via orthology, IEA based on Fgfr1 (Rno)
- IL6 (interleukin 6): marker via orthology, IEA based on Il6 (Rno)
- NGFR (nerve growth factor receptor): marker via orthology, IEA based on Ngfr (Rno)
- PMP22 (peripheral myelin protein 22): marker via orthology, IEA based on Pmp22 (Rno)
- RPSA (ribosomal protein SA): marker via orthology, IEA based on Rpsa (Rno)
- ABCC9 (ATP binding cassette subfamily C member 9): marker via orthology, IEA based on Abcc9 (Rno)
- KCNJ11 (potassium inwardly rectifying channel subfamily J member 11): marker via orthology, IEA based on Kcnj11 (Rno)
- TSLP (thymic stromal lymphopoietin): marker via orthology, IEA based on Tslp (Rno)
- LRP1 (LDL receptor related protein 1): implicated, IDA PMID:18060043 | marker via orthology, IEA based on Lrp1 (Rno)
- LAMP2 (lysosome associated membrane protein 2): marker via orthology, IEA based on Lamp2 (Rno)
- RAN (RAN, member RAS oncogene family): implicated via orthology, IEA based on Ran (Rno)
- MIR21 (microRNA 21): marker via orthology, IEA based on Mir21 (Rno)
- PDGFRA (platelet derived growth factor receptor alpha): marker via orthology, IEA based on Pdgfra (Rno)
- NEFM (neurofilament medium chain): marker via orthology, IEA based on Nefm (Rno)
- NTS (neurotensin): marker via orthology, IEA based on Nts (Rno)
- PPARGC1A (PPARG coactivator 1 alpha): implicated via orthology, IEA based on Ppargc1a (Rno)
- CAPN2 (calpain 2): marker via orthology, IEA based on Capn2 (Rno)
- APOA1 (apolipoprotein A1): marker via orthology, IEA based on Apoa1 (Rno)
- CERS2 (ceramide synthase 2): marker via orthology, IEA based on Cers2 (Rno)
- RGMA (repulsive guidance molecule BMP co-receptor a): marker via orthology, IEA based on Rgma (Rno)
- ELAVL4 (ELAV like RNA binding protein 4): marker via orthology, IEA based on Elavl4 (Rno)
- NLGN3 (neuroligin 3): marker via orthology, IEA based on Nlgn3 (Rno)
- MIR96 (microRNA 96): marker via orthology, IEA based on Mir96 (Rno)
- DBN1 (drebrin 1): marker via orthology, IEA based on Dbn1 (Rno)
- BLOC1S2 (biogenesis of lysosomal organelles complex 1 subunit 2): implicated via orthology, IEA based on Bloc1s2 (Rno)
- RANGAP1 (Ran GTPase activating protein 1): marker via orthology, IEA based on Rangap1 (Rno)
- AKAP12 (A-kinase anchoring protein 12): marker via orthology, IEA based on Akap12 (Rno)
- GRIN2B (glutamate ionotropic receptor NMDA type subunit 2B): marker via orthology, IEA based on Grin2b (Rno)
- MMP9 (matrix metallopeptidase 9): marker via orthology, IEA based on Mmp9 (Rno)
- HMOX1 (heme oxygenase 1): implicated via orthology, IEA based on Hmox1 (Rno)
- FUBP1 (far upstream element binding protein 1): marker via orthology, IEA based on Fubp1 (Rno)
- MIR381 (microRNA 381): marker via orthology, IEA based on Mir381 (Rno)
- RCHY1 (ring finger and CHY zinc finger domain containing 1): marker via orthology, IEA based on Rchy1 (Rno)
- GDNF (glial cell derived neurotrophic factor): marker via orthology, IEA based on Gdnf (Rno)
- GFRA1 (GDNF family receptor alpha 1): marker via orthology, IEA based on Gfra1 (Rno)
- MYH4 (myosin heavy chain 4): marker via orthology, IEA based on Myh4 (Rno)
- PCSK5 (proprotein convertase subtilisin/kexin type 5): marker via orthology, IEA based on Pcsk5 (Rno)
- CRLF2 (cytokine receptor like factor 2): marker via orthology, IEA based on Crlf2 (Rno)
- IL1RN (interleukin 1 receptor antagonist): implicated, IDA PMID:12574433
- CYP11A1 (cytochrome P450 family 11 subfamily A member 1): marker via orthology, IEA based on Cyp11a1 (Rno)
- SLC17A7 (solute carrier family 17 member 7): marker via orthology, IEA based on Slc17a7 (Rno)
- JAK1 (Janus kinase 1): marker via orthology, IEA based on Jak1 (Rno)
- BDNF (brain derived neurotrophic factor): marker via orthology, IEA based on Bdnf (Rno)
- BDKRB2 (bradykinin receptor B2): marker via orthology, IEA based on Bdkrb2 (Rno)
- JUN (Jun proto-oncogene, AP-1 transcription factor subunit): marker via orthology, IEA based on Jun (Rno)
- FTO (FTO alpha-ketoglutarate dependent dioxygenase): implicated via orthology, IEA based on Fto (Rno)
- CASP8 (caspase 8): marker via orthology, IEA based on Casp8 (Rno)
- TIMP3 (TIMP metallopeptidase inhibitor 3): marker via orthology, IEA based on Timp3 (Rno)
- SCN10A (sodium voltage-gated channel alpha subunit 10): implicated via orthology, IEA based on Scn10a (Rno)
- RPSA2 (ribosomal protein SA 2): marker via orthology, IEA based on Rpsa (Rno)
- PLAT (plasminogen activator, tissue type): marker via orthology, IEA based on Plat (Rno)
